Ovarian Carcinoma
Homo sapiens, DisGeNET, all sources

UMLS: C0029925
Class: Neoplastic Process

Score 0.3 or more (30):
- BRCA1 (BRCA1 DNA repair associated)
- BRCA2 (BRCA2 DNA repair associated)
- STK11 (serine/threonine kinase 11)
- TP53 (tumor protein p53)
- RRAS2 (RAS related 2)
- KRAS (KRas proto-oncogene, GTPase)
- PTEN (phosphatase and tensin homolog)
- ERBB2 (erb-b2 receptor tyrosine kinase 2)
- ESR1 (estrogen receptor 1)
- PIK3CA (phosphatidylinositol-4,5-bisphosphate 3-kinase catalytic subunit alpha)
- BRAF (B-Raf proto-oncogene, serine/threonine kinase)
- CTNNB1 (catenin beta 1)
- AKT1 (AKT serine/threonine kinase 1)
- CCNE1 (cyclin E1)
- CDK12 (cyclin dependent kinase 12)
- MLH1 (mutL homolog 1)
- MSH2 (mutS homolog 2)
- AKT2 (AKT serine/threonine kinase 2)
- CDH1 (cadherin 1)
- RNF43 (ring finger protein 43)
- ATR (ATR checkpoint kinase)
- ERCC4 (ERCC excision repair 4, endonuclease catalytic subunit)
- ERCC6 (ERCC excision repair 6, chromatin remodeling factor)
- MSH6 (mutS homolog 6)
- OPCML (opioid binding protein/cell adhesion molecule like)
- PIK3R1 (phosphoinositide-3-kinase regulatory subunit 1)
- PMS1 (PMS1 homolog 1, mismatch repair system component)
- PMS2 (PMS1 homolog 2, mismatch repair system component)
- MAP2K1 (mitogen-activated protein kinase kinase 1)
- SMARCA4 (SWI/SNF related BAF chromatin remodeling complex subunit ATPase 4)

Score 0.1 to 0.3 (11):
- CDKN2A (cyclin dependent kinase inhibitor 2A)
- RAD51C (RAD51 paralog C)
- PTCH1 (patched 1)
- SMAD4 (SMAD family member 4)
- VEGFA (vascular endothelial growth factor A)
- PTCH2 (patched 2)
- PALLD (palladin, cytoskeletal associated protein)
- SUFU (SUFU negative regulator of hedgehog signaling)
- PALB2 (partner and localizer of BRCA2)
- MUC16 (mucin 16, cell surface associated)
- BOD1L1 (biorientation of chromosomes in cell division 1 like 1)

Score below 0.1, mostly text-mined (498):
ABCB1, PTGS2, CD274, PARP1, BCL2, EDN1, NME1, CD44, DPP4, EGFR, IL10, MT-CO2, PGR, PIK3CB, PIK3CD, PIK3CG, TNF, PAX8, HMGA2, MTCO2P12, CAV1, CD80, CDK4, COL11A2, FOLR1,
HIF1A, HLA-G, L1CAM, MCL1, SALL2, TERT, UBE2I, ZEB2, MSLN, SIRT1, MIR182, H3P10, ALDH1A1, ALK, ANPEP, AQP5, ATP7B, BTG1, CALCR, CASP3, CD47, CDKN1A, CLU, ABCC2, CSF3,
EGF, EPHA2, EPHB2, ERBB3, EZH2, FHIT, FOXM1, FLT1, GRP, CCN1, IL2RA, ISG20, KDR, KLK1, STMN1, MET, MKI67, MSI1, NOTCH1, SERPINE1, PI3, PKM, POLE, MAP2K7, KLK7,
HTRA1, KLK10, PTGS1, RAD51D, SNCG, SOX2, STAT3, TGFB1, TYMS, EZR, VIM, RGS5, BECN1, DIRAS3, AURKB, NAPSA, BTG3, TBC1D9, BRD4, HPGDS, SPA17, DIABLO, SLC12A9, MIB1, TMPRSS3,
CCDC54, DPP9, LINC01139, MIR145, MIR21, MIR222, MIR490, HEY, ABL1, ACTN4, ADM, AFP, AGTR1, ALOX12, ALOX5, ALOX15, AMBP, AMHR2, ANXA6, APC, BIRC3, XIAP, KLK3, AQP1, AR,
RHOA, RHOC, AXL, BARD1, CCND1, BCL2L1, BMI1, BSG, CAPG, CASP2, RUNX1, RUNX3, CCNG1, CD3E, CD247, CD86, CD40, CD58, CD68, CDK1, CDC25A, CDKN1B, CDKN2B, CDKN2D, CHKA,
CCR7, SLC31A1, SLC31A2, CLDN4, CLDN3, CS, CSF1, CSF3R, CTBP2, CTSK, CX3CR1, CYLD, CYP19A1, DAB2, GADD45A, TIMM8A, NQO1, DNAH8, DPH1, DPYD, ATN1, DUSP1, E2F1, TYMP, ELF5,
ERCC1, ESR2, ESRRA, ETS1, ETS2, ETV4, MECOM, F2R, F3, FAP, FASN, EFEMP1, FGF2, FGFR4, FOXO1, FOXO3, FLT4, FOLR3, GZMB, HGF, HLA-E, HOXA4, HOXB3, HOXC6, HP,
HSPA5, HSPB1, HSPB2, HSP90AA1, IFNG, IGF1, IGFBP7, IL1A, IL2, IL4, CXCL8, IL13, IL15, IL18, ILF3, ILK, IRF1, ITGA5, ITGAV, JUN, KIT, LAG3, LGALS1, LGALS3, LGALS8,
LIMK1, LNPEP, LTF, EPCAM, MCAM, MCM3, MDM2, MEF2D, MAP3K3, MMP2, MT-CO1, MUC1, MYC, PPP1R12A, NCAM1, NEDD9, NEU1, NFKB1, NRAS, NT5E, NTRK1, NTS, TNFRSF11B, PAK1, PAPPA,
PRKN, SERPINA5, PCM1, PDCD1, SERPINA1, PLA2G1B, POLB, POU5F1, PPAT, PPP2R1A, PRKCA, MAPK1, MAPK3, MAPK8, MAPK10, PRSS3, KLK6, PTK2, PTPN13, RAD51, RBL2, RELA, RFC3, S100A1, S100A4,
CCL2, CCL19, CCL25, MAP2K4, SFRP4, SHBG, SHMT1, ST6GAL1, SIX1, SLC2A4, SLC12A3, SLPI, SNAI2, SMARCB1, SNAI1, SOD2, SPARC, SPINK1, STAT5A, STAT5B, STX1A, SYK, HNF1B, ZEB1, TCF21,
TGFBR2, TIMP2, NKX2-1, TLE3, TSC1, TWIST1, TNFRSF4, UBE2N, UQCRFS1, VGF, VHL, VTN, XBP1, XDH, XPO1, XRCC1, XRCC2, XRCC3, PRDM2, ADAM12, SLC7A5, H4C9, FZD7, H4C1, H4C4,
H4C6, H4C12, H4C11, H4C3, H4C8, H4C2, H4C5, H4C13, H4C14, GEMIN2, ELP1, TNFSF9, DLK1, NR1I2, ARHGEF7, BCL10, HSPB3, SPAG9, CLDN6, NEURL1, SCAF11, NOLC1, CD163, NHERF2, ADIPOQ,
ABCG2, BCAR1, APOBEC3B, KLK4, CTR9, MTSS1, GAB2, SCO2, BCL2L11, FRAT1, CHAF1A, TRIM28, STUB1, DLEU1, DLC1, NDRG1, WFDC2, PDLIM5, OGA, CCR9, HPSE, IL24, KLK11, CIT, RASSF1,
KLK8, KLF8, VASH1, RAB3GAP1, SIRT2, DKK1, PDZRN3, PSD3, DICER1, SIRT3, SNHG1, RAB3GAP2, CATSPERZ, PART1, PHF19, EHF, AGO1, STEAP1, AGO2, PDCD4, PCDH17, DNAJC15, EFEMP2, PIK3R4, KLK14,
ASCC1, GAL, HSD17B12, ING4, HSPA14, WT1-AS, CHST15, ZMYND10, GINS2, UIMC1, WWOX, RSF1, FGFRL1, DDIT4, BNC2, TRPM7, DPP8, TESC, KIF26B, GOLPH3L, MEG3, ENOSF1, METTL3, EIF5A2, TWNK,
BDH2, EMSY, SMURF1, SALL4, SLC12A5, MTUS1, KLHL1, APOBEC3G, TNMD, DCLRE1C, GGCT, ATG9A, SLC52A2, VTCN1, LIN28A, AGBL2, CD276, TRIM56, SESN2, MINDY4, TNS4, MTDH, DNER, FOXQ1, TNFRSF13C,
WDFY2, H4C16, SLCO6A1, PWAR1, MACC1, GSTK1, MALAT1, CSAG3, MIRLET7B, MIR106A, MIR196A1, MIR199A1, MIR199A2, MIR200A, MIR200B, MIR200C, MIR203A, MIR211, MIR29B1, MIR29B2, MIR30A, MIR99A, MIR342, MIR372, LNCR1,
MIR424, MIR4435-2HG, MIR429, H4C15, MIR491, MIR506, HYCC1, MIR483, POU5F1P3, POU5F1P4, PRB2, MIR630, MIR640, CCR2, AGAP2-AS1, SYCE1L, MFT2, MAGI2-AS3, OCLN, COMMD3-BMI1, CSAG2, LOC111589215, H3P40
